Organism: Homo sapiens
Source: ChEA3 tissue library, liver
Content: genes co-expressed with the factor in samples of this tissue

Co-expressed genes (300):
EHMT2, DVL2, LZTS2, RALY, CTB-50L17.10, DCTN1, GNB1L, ZNF71, SMARCB1, CCDC102A, ZNF526, STK25, MAEA, SMARCA4, ZBED4, CEP250, TRIM65, TMEM201, EXOC7, DBN1, PYCR1, RTL10, ZNF668, CAPN10, HPS6,
NT5DC2, IP6K1, KLC2, RNF216, STRN4, CCDC137, ZNF319, DPF2, BCR, PKN1, EDC4, TPD52L2, CCDC97, NAA40, ZBTB12, SOX12, TRIM28, FBXL19, LLGL1, NAT14, PPP6R1, TMEM184B, TBCC, ABCC10, KLHL22,
DGCR2, CPNE1, ZNF574, PRMT1, ENTREP3, CD2BP2, UNC45A, ACBD6, RAI1, FAM171A2, POLDIP3, TSEN54, SMARCAL1, CPSF1, ACD, CNN2, RPAP1, MCRS1, CHMP1A, P3H4, PACS2, SPINDOC, LRRC41, ESS2, MAF1,
SLC52A2, FLII, UBE2I, PGP, LIMK1, MRPL10, MED22, ZNF500, RNPS1, SBF1, SLC25A6, PIP5K1C, MEX3A, SH3GL1, KCTD5, CHST10, SMPD4, TAF6, PLCG1, RNF40, MAPK12, CDK5R1, FBXL12, ELMO2, PPP2R3B,
PCBP4, MIER2, NCDN, CCAR2, DPP3, VPS16, PRPF6, CSNK1D, PPP2R1A, PJA1, CTDP1, KATNB1, TEDC2, NRBP1, COLGALT1, SLC35B2, DMWD, ZNF213, CEP131, HNRNPM, MRGBP, CMTM3, XXYLT1, DGKZ, SSBP4,
EIF3G, NUP62, SALL2, TMEM120B, MAP2K2, CTBP1, ASB6, PRMT2, SEPTIN9, GMEB2, DLG5, RBM4, TRIM11, ATP6AP1, HIF1AN, BAK1, ARFGAP1, NOL4L, CSNK1G2, BRMS1, PYGO2, C19orf25, CASKIN1, RAVER1, MMS19,
SAC3D1, ZNF335, SAMD10, CARM1, GTPBP3, CIZ1, MEX3D, LRFN1, RIC8A, HNRNPA0, MACROH2A2, PHC1P1, GTF3C2, ATXN7L3, C11orf68, RPS5, ZNF579, TTYH3, ANKRD52, PLXNA1, RCOR2, RPUSD1, YKT6, VPS18, GOLGA2P7,
RBM15B, FGD1, DGKQ, THAP11, SERPINH1, CUL7, SCAMP4, QARS, GYG1, SNRPB, RP11-848P1.7, ZNF607, YDJC, SPATC1L, CCDC157, RUSC1, CACTIN, USP22, AGTRAP, ZNF48, CHPF2, UBE2Z, BOD1, PAK4, ZNF296,
STK11IP, ERCC2, MED24, PIAS4, RPLP1, RUNDC1, GTF3C1, EIF3F, SLC1A5, PHLDA3, TIGD5, CD7, PTBP1, KIF7, DAXX, GTF3C5, TSSK6, FSD1, NLE1, ZNF581, NCLN, RNF216P1, WDR46, NELFB, SAE1,
PRDM4, MEN1, ZNF496, GTF2F1, AARS2, NPM3, NDRG3, SAP130, ELAVL1, USP39, PPP1CA, VPS33A, TAOK2, FAM168B, ASB16, PIK3R2, GPSM1, NSUN5, BLMH, DDX49, APBB1, STIP1, TBC1D10B, PGS1, ZBTB9,
NCOA5, USP11, ZNF786, CPSF4, CANT1, PRMT2IP, ZNF853, MAZ, TCIRG1, RNF4, TBCB, PPM1G, MAGEE1, PYGB, CABIN1, HOMER3, SMARCD1, AP5Z1, FRMD8, TMEM115, NRSN2, CCDC142, REXO4, ARFRP1, RNF34,
HGS, FKBP10, CLIP2, ABHD17A, SLC41A3, GNPDA1, RPS10, CEP89, MEGF8, ATAD3A, NF2, AXIN1, DYRK1B, PIK3CD, TONSL, MED16, CD276, DHX30, TUBGCP2, MARS1, PACC1, TBC1D13, BAX, ISG20L2, ADISSP

Transcription factor: ZNF74 (zinc finger protein 74)
